Organism: Homo sapiens
Source: Harmonizome dataset HMDB Metabolites of Enzymes
Set type: metabolite
Association: protein-metabolite associations by manual literature curation
Measurement: association by literature curation

Genes (34):
APOA1, APOA4, APOA5, APOB, APOC3, APOE, CD36, CEL, CES1, CETP, CPT1A, CPT1B, CPT2, DGAT1, DGAT2, LIPA, LIPC, LIPE, LIPF, LIPG, LPL, MGLL, MOGAT1, MOGAT2, MOGAT3,
MTTP, P4HB, PLB1, PNLIP, PNLIPRP1, PNLIPRP2, PNPLA3, PNPLA4, SLC27A1

Gene set: TG(18:2(9Z,12Z)/18:1(9Z)/18:2(9Z,12Z))
Link: http://www.hmdb.ca/metabolites/HMDB52546
